posterior lateral line ganglion development (GO:0048917)
Danio rerio, FishEnrichr library GO Biological Process GeneRIF Predicted zscore

Set type: genes predicted for the term from their co-expression with genes already linked to it

Genes (54):
appa atp6v0cb atp6v1aa atp6v1b2b c1qtnf4 cacna1ab cacng2a cdk5r1b clstn1 cntn1b cplx2a dclk2a diras1a dlx1a dlx5a dmxl2 elavl4 en2a evx2 fez1 gabrb2a gbx2 hmx1 irx1a kidins220b
kif1b mab21l1 maptb ndrg4 nr2f1a nr2f1b nr2f2 nsfa olfm1a otpa otpb otx2b pax6a pax6b pth2 ptmaa ptmab rac3b scn8aa shox slc17a7a slc6a5 snap25a stmn4 tbx2a
tcf7l2 vsx1 zic1 zic2a
